# nutritional deficiency disease

Organism: Caenorhabditis elegans
Source: Alliance of Genome Resources disease annotations
Evidence codes: IEA electronic annotation

A nutrition disease that is characterized by deficiency of a nutritional element, such as a vitamin, mineral, carbohydrate, protein, fat, or general energy content.

Associated genes (71):
- sod-5 (Superoxide dismutase): marker via orthology, IEA based on Sod1 (Rno)
- gldi-2 (EGF-like domain-containing protein): marker via orthology, IEA based on Ldlr (Rno)
- cyp-35B3 (CYtochrome P450 family): implicated via orthology, IEA based on CYP2R1 (Hsa) | marker via orthology, IEA based on CYP2R1 (Hsa), Cyp2c11 (Rno)
- ssu-1 (Sulfotransferase ssu-1): marker via orthology, IEA based on Sult2a1 (Rno)
- cyp-34A1 (CYtochrome P450 family): implicated via orthology, IEA based on CYP2R1 (Hsa) | marker via orthology, IEA based on CYP2R1 (Hsa), Cyp2c11 (Rno)
- cyp-14A4 (CYtochrome P450 family): marker via orthology, IEA based on Cyp2c11 (Rno)
- sod-1 (Superoxide dismutase): marker via orthology, IEA based on Sod1 (Rno)
- cbs-2 (Putative cystathionine beta-synthase cbs-2): marker via orthology, IEA based on Cbs (Rno)
- cyp-34A2 (CYtochrome P450 family): implicated via orthology, IEA based on CYP2R1 (Hsa) | marker via orthology, IEA based on CYP2R1 (Hsa), Cyp2c11 (Rno)
- cyp-35A5 (CYtochrome P450 family): marker via orthology, IEA based on CYP2R1 (Hsa), Cyp2c11 (Rno) | implicated via orthology, IEA based on CYP2R1 (Hsa)
- cyp-14A5 (CYtochrome P450 family): marker via orthology, IEA based on Cyp2c11 (Rno)
- cyp-33C3 (CYtochrome P450 family): implicated via orthology, IEA based on CYP2R1 (Hsa) | marker via orthology, IEA based on CYP2R1 (Hsa), Cyp2c11 (Rno)
- cyp-33C8 (CYtochrome P450 family): implicated via orthology, IEA based on CYP2R1 (Hsa) | marker via orthology, IEA based on CYP2R1 (Hsa), Cyp2c11 (Rno)
- metr-1 (putative methionine synthase): marker via orthology, IEA based on Mtr (Rno)
- daf-12 (Nuclear hormone receptor HR3;Nuclear hormone receptor family member daf-12): implicated via orthology, IEA based on VDR (Hsa) | marker via orthology, IEA based on VDR (Hsa)
- cyp-33E1 (CYtochrome P450 family): marker via orthology, IEA based on CYP2R1 (Hsa), Cyp2c11 (Rno) | implicated via orthology, IEA based on CYP2R1 (Hsa)
- cyp-35A2 (CYtochrome P450 family): marker via orthology, IEA based on CYP2R1 (Hsa), Cyp2c11 (Rno) | implicated via orthology, IEA based on CYP2R1 (Hsa)
- aco-1 (Cytoplasmic aconitate hydratase): marker via orthology, IEA based on Ireb2 (Rno)
- cdf-2 (Cation efflux protein cytoplasmic domain-containing protein): implicated via orthology, IEA based on SLC30A2 (Hsa) | marker via orthology, IEA based on Slc30a3 (Rno)
- cyp-33C1 (CYtochrome P450 family): marker via orthology, IEA based on CYP2R1 (Hsa), Cyp2c11 (Rno) | implicated via orthology, IEA based on CYP2R1 (Hsa)
- cyp-36A1 (putative cytochrome P450 CYP36A1): marker via orthology, IEA based on CYP2R1 (Hsa), Cyp2c11 (Rno) | implicated via orthology, IEA based on CYP2R1 (Hsa)
- daf-2 (Insulin-like receptor subunit beta;Protein kinase domain-containing protein;receptor protein-tyrosine kinase): marker via orthology, IEA based on Insr (Rno)
- cyp-33C7 (CYtochrome P450 family): implicated via orthology, IEA based on CYP2R1 (Hsa) | marker via orthology, IEA based on CYP2R1 (Hsa), Cyp2c11 (Rno)
- cyp-33A1 (CYtochrome P450 family): implicated via orthology, IEA based on CYP2R1 (Hsa) | marker via orthology, IEA based on CYP2R1 (Hsa), Cyp2c11 (Rno)
- cyp-33E2 (CYtochrome P450 family): marker via orthology, IEA based on CYP2R1 (Hsa), Cyp2c11 (Rno) | implicated via orthology, IEA based on CYP2R1 (Hsa)
- cyp-35C1 (CYtochrome P450 family): implicated via orthology, IEA based on CYP2R1 (Hsa) | marker via orthology, IEA based on CYP2R1 (Hsa), Cyp2c11 (Rno)
- dhcr-7 (7-dehydrocholesterol reductase): implicated via orthology, IEA based on DHCR7 (Hsa)
- cyp-14A2 (CYtochrome P450 family): marker via orthology, IEA based on Cyp2c11 (Rno)
- zipt-13 (Zrt (ZRT), Irt- (IRT-) like Protein Transporter): marker via orthology, IEA based on Slc39a13 (Rno)
- cyp-35A3 (CYtochrome P450 family): implicated via orthology, IEA based on CYP2R1 (Hsa) | marker via orthology, IEA based on CYP2R1 (Hsa), Cyp2c11 (Rno)
- cyp-14A1 (CYtochrome P450 family): marker via orthology, IEA based on Cyp2c11 (Rno)
- cyp-34A8 (CYtochrome P450 family): marker via orthology, IEA based on CYP2R1 (Hsa), Cyp2c11 (Rno) | implicated via orthology, IEA based on CYP2R1 (Hsa)
- cyp-33D3 (CYtochrome P450 family): marker via orthology, IEA based on CYP2R1 (Hsa)
- agxt-1 (Alanine--glyoxylate aminotransferase): marker via orthology, IEA based on Agxt (Rno)
- cyp-33C11 (CYtochrome P450 family): marker via orthology, IEA based on CYP2R1 (Hsa), Cyp2c11 (Rno) | implicated via orthology, IEA based on CYP2R1 (Hsa)
- nsf-1 (Vesicle-fusing ATPase): marker via orthology, IEA based on Nsf (Rno)
- cyp-29A3 (Cytochrome P450): marker via orthology, IEA based on Cyp4a2 (Rno)
- ZK563.2 (Sodium-dependent phosphate transport protein 2B): marker via orthology, IEA based on Slc34a1 (Rno)
- abts-4 (Anion exchange protein): marker via orthology, IEA based on Slc4a1 (Rno)
- nhr-48 (Nuclear hormone receptor family member nhr-48;Nuclear receptor domain-containing protein): marker via orthology, IEA based on VDR (Hsa) | implicated via orthology, IEA based on VDR (Hsa)
- cah-6 (Carbonic anhydrase): marker via orthology, IEA based on Ca2 (Rno)
- cyp-33B1 (CYtochrome P450 family): marker via orthology, IEA based on CYP2R1 (Hsa), Cyp2c11 (Rno) | implicated via orthology, IEA based on CYP2R1 (Hsa)
- cyp-33C6 (CYtochrome P450 family): marker via orthology, IEA based on CYP2R1 (Hsa), Cyp2c11 (Rno) | implicated via orthology, IEA based on CYP2R1 (Hsa)
- sbp-1 (Processed sterol regulatory element binding protein sbp-1): marker via orthology, IEA based on Srebf2 (Rno)
- nhr-6 (Nuclear hormone receptor family member nhr-6): marker via orthology, IEA based on Nr4a2 (Rno)
- cyp-35B2 (CYtochrome P450 family): marker via orthology, IEA based on CYP2R1 (Hsa), Cyp2c11 (Rno) | implicated via orthology, IEA based on CYP2R1 (Hsa)
- cyp-44A1 (putative cytochrome P450 CYP44): implicated via orthology, IEA based on CYP27B1 (Hsa) | marker via orthology, IEA based on CYP24A1 (Hsa), CYP27B1 (Hsa), Cyp24a1 (Rno)
- cyp-35A1 (CYtochrome P450 family): marker via orthology, IEA based on CYP2R1 (Hsa), Cyp2c11 (Rno) | implicated via orthology, IEA based on CYP2R1 (Hsa)
- cah-5 (Putative carbonic anhydrase 5): marker via orthology, IEA based on Ca14 (Rno)
- cyp-33C9 (CYtochrome P450 family): implicated via orthology, IEA based on CYP2R1 (Hsa) | marker via orthology, IEA based on CYP2R1 (Hsa), Cyp2c11 (Rno)
- cyp-35A4 (CYtochrome P450 family): implicated via orthology, IEA based on CYP2R1 (Hsa) | marker via orthology, IEA based on CYP2R1 (Hsa), Cyp2c11 (Rno)
- cbs-1 (Cystathionine beta-synthase cbs-1): marker via orthology, IEA based on Cbs (Rno)
- cyp-34A6 (CYtochrome P450 family): marker via orthology, IEA based on CYP2R1 (Hsa), Cyp2c11 (Rno) | implicated via orthology, IEA based on CYP2R1 (Hsa)
- daf-9 (3-ketosteroid oxygenase;Cytochrome P450): marker via orthology, IEA based on Cyp2c11 (Rno)
- mthf-1 (putative methylenetetrahydrofolate reductase (NADPH)): marker via orthology, IEA based on Mthfr (Rno)
- cyp-33C4 (CYtochrome P450 family): marker via orthology, IEA based on CYP2R1 (Hsa), Cyp2c11 (Rno) | implicated via orthology, IEA based on CYP2R1 (Hsa)
- cyp-33D1 (CYtochrome P450 family): marker via orthology, IEA based on CYP2R1 (Hsa)
- dach-1 (CYtochrome P450 family): marker via orthology, IEA based on CYP2R1 (Hsa), Cyp2c11 (Rno) | implicated via orthology, IEA based on CYP2R1 (Hsa)
- cyp-34A10 (CYtochrome P450 family): implicated via orthology, IEA based on CYP2R1 (Hsa) | marker via orthology, IEA based on CYP2R1 (Hsa), Cyp2c11 (Rno)
- cyp-34A9 (CYtochrome P450 family): marker via orthology, IEA based on CYP2R1 (Hsa), Cyp2c11 (Rno) | implicated via orthology, IEA based on CYP2R1 (Hsa)
- cyp-34A5 (CYtochrome P450 family): implicated via orthology, IEA based on CYP2R1 (Hsa) | marker via orthology, IEA based on CYP2R1 (Hsa), Cyp2c11 (Rno)
- cyp-35D1 (putative cytochrome P450 cyp-35D1): marker via orthology, IEA based on CYP2R1 (Hsa), Cyp2c11 (Rno) | implicated via orthology, IEA based on CYP2R1 (Hsa)
- hmgr-1 (3-hydroxy-3-methylglutaryl coenzyme A reductase): marker via orthology, IEA based on Hmgcr (Rno)
- cyp-33C2 (CYtochrome P450 family): marker via orthology, IEA based on CYP2R1 (Hsa), Cyp2c11 (Rno) | implicated via orthology, IEA based on CYP2R1 (Hsa)
- cyp-33C12 (CYtochrome P450 family): implicated via orthology, IEA based on CYP2R1 (Hsa) | marker via orthology, IEA based on CYP2R1 (Hsa), Cyp2c11 (Rno)
- cyp-23A1 (CYtochrome P450 family): marker via orthology, IEA based on CYP2R1 (Hsa), Cyp2c11 (Rno) | implicated via orthology, IEA based on CYP2R1 (Hsa)
- mboa-2 (O-acyltransferase;diacylglycerol O-acyltransferase): marker via orthology, IEA based on Dgat1 (Rno)
- cyp-33C5 (CYtochrome P450 family): implicated via orthology, IEA based on CYP2R1 (Hsa) | marker via orthology, IEA based on CYP2R1 (Hsa), Cyp2c11 (Rno)
- cyp-35B1 (CYtochrome P450 family): marker via orthology, IEA based on CYP2R1 (Hsa), Cyp2c11 (Rno) | implicated via orthology, IEA based on CYP2R1 (Hsa)
- cyp-34A7 (CYtochrome P450 family): implicated via orthology, IEA based on CYP2R1 (Hsa) | marker via orthology, IEA based on CYP2R1 (Hsa), Cyp2c11 (Rno)
- qns-1 (Glutamine-dependent NAD(+) synthetase;NAD/GMP synthase domain-containing protein): implicated via orthology, IEA based on NADSYN1 (Hsa)

Further genes annotated to more specific terms (83):
- cyp-25A3 (Cytochrome P450)
- cblc-1 (MMACHC-like protein)
- clh-5 (Chloride channel protein)
- glb-34 (Globin domain-containing protein)
- nep-10 (NEPrilysin metallopeptidase family)
- cyp-13B2 (Cytochrome P450)
- cyp-13A7 (Putative cytochrome P450 CYP13A7)
- folt-1 (Folate transporter 1)
- folt-3 (Folate-like transporter 3)
- cyp-13A2 (Putative cytochrome P450 CYP13A2)
- gpx-5 (Glutathione peroxidase)
- poml-3 (SMP-30/Gluconolactonase/LRE-like region domain-containing protein)
- gon-2 (LSDAT_euk domain-containing protein;Transient receptor potential channel)
- cth-2 (Putative cystathionine gamma-lyase 2)
- mys-1 (Histone acetyltransferase Tip60 homolog)
- glb-14 (Globin domain-containing protein)
- crt-1 (Calreticulin)
- folt-2 (Folate-like transporter 2)
- cnnm-1 (Metal transporter cnnm-1)
- nep-23 (NEPrilysin metallopeptidase family)
- B0205.4 (L-Fucosyltransferase)
- cox-4 (Cytochrome c oxidase subunit 4)
- glr-2 (Glutamate receptor 2)
- ragc-1 (Ras-related GTP-binding protein C)
- Y71H2AM.1 (N(6)-L-threonylcarbamoyladenine synthase)
- cyp-13A5 (Putative cytochrome P450 CYP13A5)
- cyp-13A6 (Putative cytochrome P450 CYP13A6)
- fpn-1.1 (Solute carrier family 40 member)
- rft-1 (Riboflavin transporter rft-1)
- mtrr-1 (Methionine synthase reductase)
- famk-1 (Extracellular serine/threonine protein kinase CeFam20)
- cyp-13A10 (Putative cytochrome P450 CYP13A10)
- zipt-17 (Zrt (ZRT), Irt- (IRT-) like Protein Transporter)
- cyp-13A4 (Putative cytochrome P450 CYP13A4)
- ace-2 (Carboxylic ester hydrolase)
- F53E2.2 (Actin-depolymerizing factor 1)
- cyp-13A1 (Putative cytochrome P450 CYP13A1)
- slcr-46.2 (SoLute Carrier family Related)
- mmad-1 (Methylmalonic aciduria and homocystinuria type D homolog, mitochondrial)
- cnnm-3 (Metal transporter cnnm-3)
- glr-3 (Glutamate receptor ionotropic, kainate glr-3)
- sod-3 (Superoxide dismutase)
- let-756 (Protein let-756)
- fpn-1.2 (Solute carrier family 40 member)
- gpx-3 (Glutathione peroxidase 3)
- cyp-13A12 (Cytochrome P450)
- mec-6 (Mechanosensory abnormality protein 6)
- apl-1 (Amyloid-beta-like protein)
- sod-2 (Superoxide dismutase)
- smf-3 (NRAMP-like transporter smf-3)
- nep-1 (Neprilysin-1)
- cyp-13A3 (Putative cytochrome P450 CYP13A3)
- T05E7.1 (BAAT_C domain-containing protein)
- cnnm-2 (Metal transporter cnnm-2)
- cua-1 (P-type Cu(+) transporter)
- nep-2 (Neprilysin-2)
- smf-1 (NRAMP-like transporter smf-1)
- cyp-13A11 (Cytochrome P450)
- nep-11 (Neprilysin-11)
- prdx-2 (Peroxiredoxin prdx-2)
- eat-6 (Sodium/potassium-transporting ATPase subunit alpha)
- cth-1 (cystathionine gamma-lyase)
- gspd-1 (Glucose-6-phosphate 1-dehydrogenase)
- poml-2 (Arylesterase)
- nmr-2 (Ionotropic glutamate receptor C-terminal domain-containing protein;PBPe domain-containing protein)
- cyp-13B1 (Putative cytochrome P450 cyp-13B1)
- hcf-1 (Host cell factor homolog hcf-1)
- rme-2 (EGF-like domain-containing protein)
- poml-4 (Arylesterase)
- cyp-25A4 (Cytochrome P450)
- mbd-2 (Methyl-CpG binding protein 2/3 C-terminal domain-containing protein)
- ace-1 (Acetylcholinesterase 1)
- mbk-1 (Dual specificity tyrosine-phosphorylation-regulated kinase mbk-1)
- glr-1 (Glutamate receptor 1)
- gpx-4 (Glutathione peroxidase)
- rft-2 (Riboflavin transporter;Riboflavin transporter rft-2)
- cpi-1 (Cystatin cpi-1)
- ahcy-1 (Adenosylhomocysteinase)
- cyp-13A8 (Putative cytochrome P450 CYP13A8)
- gsr-1 (Glutathione reductase, mitochondrial)
- cpi-2 (Cystatin cpi-2)
- nhr-8 (Nuclear hormone receptor family member nhr-8)
- slc-46A (Solute carrier family 46 member 3)

Identifier: DOID:5113
Synonyms: deficiency disease; deficiency diseases
Parent terms: is a Malnutrition
Child terms with annotated genes: Keshan disease (39); primary hypomagnesemia (7); iron deficiency anemia (21); protein-energy malnutrition (2); riboflavin deficiency (2); Zinc Deficiency (1); Avitaminosis (108); Protein Deficiency (2)
